Gene set: beta-tubulin binding
Species: Homo sapiens
Database: Harmonizome dataset GO Molecular Function Annotations 2015
Description: Interacting selectively and non-covalently with the microtubule constituent protein beta-tubulin. (Gene Ontology, GO_0048487)
Link: http://amigo.geneontology.org/amigo/term/GO:0048487
Set type: molecular function

Genes (34):
- ARL8A (ARF like GTPase 8A)
- ARL8B (ARF like GTPase 8B)
- BBS4 (Bardet-Biedl syndrome 4)
- BCAS3 (BCAS3 microtubule associated cell migration factor)
- CCT5 (chaperonin containing TCP1 subunit 5)
- CIMAP3 (ciliary microtubule associated protein 3)
- EMD (emerin)
- FGF13 (fibroblast growth factor 13)
- GABARAP (GABA type A receptor-associated protein)
- GABARAPL1 (GABA type A receptor associated protein like 1)
- GABARAPL2 (GABA type A receptor associated protein like 2)
- GJA1 (gap junction protein alpha 1)
- HDAC6 (histone deacetylase 6)
- HTT (huntingtin)
- IFT74 (intraflagellar transport 74)
- LRPPRC (leucine rich pentatricopeptide repeat containing)
- MAP1S (microtubule associated protein 1S)
- NDEL1 (nudE neurodevelopment protein 1 like 1)
- PACRG (parkin coregulated)
- PDCD5 (programmed cell death 5)
- PEX14 (peroxisomal biogenesis factor 14)
- RACGAP1 (Rac GTPase activating protein 1)
- RANBP10 (RAN binding protein 10)
- RGS2 (regulator of G protein signaling 2)
- SIRT2 (sirtuin 2)
- SLC6A2 (solute carrier family 6 member 2)
- SNCA (synuclein alpha)
- SNCB (synuclein beta)
- SNCG (synuclein gamma)
- SPAST (spastin)
- TBCD (tubulin folding cofactor D)
- TRPV4 (transient receptor potential cation channel subfamily V member 4)
- UXT (ubiquitously expressed prefoldin like chaperone)
- VAPB (VAMP associated protein B and C)
